Organism: Homo sapiens
Source: miEAA, GO Annotations indirect mature

microRNAs (70):
- hsa-miR-1236-3p
- hsa-miR-1266-3p
- hsa-miR-1285-3p
- hsa-miR-1292-3p
- hsa-miR-155-3p
- hsa-miR-15a-5p
- hsa-miR-16-5p
- hsa-miR-181a-2-3p
- hsa-miR-1827
- hsa-miR-192-5p
- hsa-miR-193a-5p
- hsa-miR-196a-3p
- hsa-miR-212-3p
- hsa-miR-215-5p
- hsa-miR-2276-5p
- hsa-miR-302b-5p
- hsa-miR-302d-5p
- hsa-miR-3156-3p
- hsa-miR-3187-5p
- hsa-miR-340-3p
- hsa-miR-3613-3p
- hsa-miR-3685
- hsa-miR-371a-5p
- hsa-miR-371b-5p
- hsa-miR-372-5p
- hsa-miR-373-5p
- hsa-miR-3929
- hsa-miR-4252
- hsa-miR-4301
- hsa-miR-4445-3p
- hsa-miR-4478
- hsa-miR-4637
- hsa-miR-4649-3p
- hsa-miR-4722-5p
- hsa-miR-4755-3p
- hsa-miR-4793-3p
- hsa-miR-485-5p
- hsa-miR-498-5p
- hsa-miR-5003-5p
- hsa-miR-5006-5p
- hsa-miR-500b-3p
- hsa-miR-508-5p
- hsa-miR-5189-5p
- hsa-miR-532-3p
- hsa-miR-548al
- hsa-miR-612
- hsa-miR-616-5p
- hsa-miR-642a-5p
- hsa-miR-6512-3p
- hsa-miR-661
- hsa-miR-665
- hsa-miR-6720-5p
- hsa-miR-6777-3p
- hsa-miR-6808-5p
- hsa-miR-6827-3p
- hsa-miR-6849-3p
- hsa-miR-6860
- hsa-miR-6884-5p
- hsa-miR-6892-3p
- hsa-miR-6893-5p
- hsa-miR-7152-5p
- hsa-miR-7159-3p
- hsa-miR-7160-5p
- hsa-miR-766-3p
- hsa-miR-7703
- hsa-miR-8485
- hsa-miR-877-3p
- hsa-miR-891b
- hsa-miR-939-3p
- hsa-miR-940

microRNA set: negative regulation of metanephric glomerular mesangial cell proliferation (GO:0072302)
